# negative regulation of intracellular estrogen receptor signaling pathway

Organism: Danio rerio
Source: Gene Ontology annotations
Aspect: biological process
Evidence codes: IBA biological aspect of ancestor; ISS sequence or structural similarity

Any process that stops, prevents, or reduces the frequency, rate or extent of the activity of an intracellular estrogen receptor signaling pathway.

Genes annotated directly (4):
- cnot1 (CCR4-NOT transcription complex, subunit 1): involved in, ISS
- cnot9 (CCR4-NOT transcription complex subunit 9): involved in, ISS
- kank2 (KN motif and ankyrin repeat domains 2): involved in, IBA
- strn3 (striatin, calmodulin binding protein 3): involved in, IBA

Identifier: GO:0033147
Synonyms: negative regulation of estrogen receptor signalling pathway
Parent terms: is a negative regulation of intracellular steroid hormone receptor signaling pathway; is a regulation of intracellular estrogen receptor signaling pathway
Regulates: negatively regulates estrogen receptor signaling pathway
